short excitatory postsynaptic current decay time
Mus musculus, Mouse Genome Informatics, Mammalian Phenotype annotations of single-gene genotypes

decrease in the retention time of extracellular glutamate following stimulation

Identifier: MP:0011274
Synonyms: short excitatory post-synaptic current decay time
Parent terms: is a abnormal excitatory postsynaptic currents

Genes whose perturbation gives this phenotype (6):
- Grik5 (glutamate receptor, ionotropic, kainate 5 (gamma 2)): Grik5<tm1Cont>/Grik5<tm1Cont> PMID:12533602
- Grm1 (glutamate receptor, metabotropic 1): Grm1<tm1Stl>/Grm1<tm1Stl> PMID:11739579
- Gsg1l (GSG1-like): Gsg1l<tm1.2Tern>/Gsg1l<tm1.2Tern> PMID:32697982
- Neto1 (neuropilin (NRP) and tolloid (TLL)-like 1): Neto1<tm1Mci>/Neto1<tm1Mci> PMID:21734292
- Rps6ka3 (ribosomal protein S6 kinase A3): Rps6ka3<tm1.1Kry>/Rps6ka3<tm1.1Kry> PMID:23742761
- Shisa7 (shisa family member 7): Shisa7<tm1.2Sasp>/Shisa7<tm1.2Sasp> PMID:29199957
